Organism: Macaca mulatta
Source: Gene Ontology annotations
Aspect: biological process
Evidence codes: IEA electronic annotation

Genes annotated directly (1):
- KLK5 (kallikrein related peptidase 5): involved in, IEA

Further genes annotated to more specific terms (1):
ELANE

GO term: antibacterial peptide biosynthetic process
The chemical reactions and pathways resulting in the formation of an antibacterial peptide.
Identifier: GO:0002780
Parent terms: is a antimicrobial peptide biosynthetic process; part of antibacterial peptide production
Child terms with annotated genes: biosynthetic process of antibacterial peptides active against Gram-negative bacteria (1)
